MP_ABNORMAL_MEMORY_T_CELL_MORPHOLOGY
Mus musculus, MSigDB 2026.2.Mm, Mammalian Phenotype Ontology

any structural anomaly of distinctly differentiated long-lived T cells that have the phenotype CD45RO-positive and CD127-positive

Exact source: MP:0010833

Members (172):
Il7r, Def6, Mettl5, Ube3c, Traf3ip3, Rigi, Plcg2, Stk4, Tpp2, Myc, Stat2, Tnk2, Dnajc3, Syk, Ikbkb, Tnfrsf1a, Myd88, Themis, Prkdc, Dcaf15, Tlr7, Card11, Asb7, Inpp5d, Bach2,
Zfp335, Fas, Nmt1, Siglecg, Krt1, Arhgef1, Bcl6b, Clip2, Pax5, Arpc1b, Grap2, Ebf1, Cd8b1, Eomes, Snap25, Trp53bp1, Batf3, Ptpn6, Tbx21, Ctla4, Fbxo7, Hoxc13, Gmds, Pi4ka, Tnfrsf9,
Dcaf5, Tap1, Stat5b, Nfkb2, Atm, Itk, Apbb1ip, Tap2, Fgl1, Prkch, Ptprc, Il15ra, Clpp, Tnfsf13b, Bahd1, Mta1, Parp1, Cimap2, Samd3, Nlrp1a, Tmem127, Stk17b, Rac2, Diaph1, Nrde2,
Tnfsf13, Zap70, Irf5, Lat2, Nfkbib, Dicer1, Snrnp40, Hbs1l, Slco4c1, Nek8, Ets1, Il2ra, Ikzf1, Xrcc5, E2f2, Hnrnpll, Spred1, Rras2, Sh2b3, Dock2, Serpina3g, Cd38, Pnp, Psmb11, Dclre1c,
Dck, Cxcr2, Klk10, Tcf12, Rag1, Casp8, Dock8, Tg, Elmo1, Agk, Nckap1l, Lat, Pik3r1, Nfkb1, Coro1a, Il15, Ncr1, Ncf2, Nxn, Bcl3, Zc3h12a, Irf2, Tmprss6, Ighg2c, Jak3,
Duoxa2, Cd3e, Cd22, Il2rb, Ppp3cb, Ptpn22, Gk5, Nfkbia, Rorc, Rel, Bcl2l1, Lmbr1l, Cdkn1a, Klhl6, Lig4, Tespa1, Vav1, Zc3h12c, Nfil3, Cog6, Itgb2, Pank2, Fnip1, Dusp5, Grk6,
Tnfsf12, Dph6, Unc93b1, Man2a1, Slc6a4, Lepr, Il27, Hmgb1, Rasgrp1, Stat1, Rassf5, Ctsl, Nudcd3, Pepd, Zbtb1, Lair1, Nup210, Cd44, Cpm, Slc1a5, Tnf, Il20rb
